GO term: epsilon DNA polymerase complex
Species: Bos taurus
Database: Gene Ontology annotations
Description: A heterotetrameric DNA polymerase complex that catalyzes processive DNA synthesis in the absence of PCNA, but is further stimulated in the presence of PCNA. The complex contains a large catalytic subunit and three small subunits, and is best characterized in Saccharomyces, in which the subunits are named Pol2p, Dpb2p, Dpb3p, and Dpb4p. Some evidence suggests that DNA polymerase epsilon is the leading strand polymerase; it is also involved in nucleotide-excision repair and mismatch repair.
Identifier: GO:0008622
Synonyms: DNA polymerase epsilon complex
Parent terms: is a DNA polymerase complex; is a nuclear protein-containing complex; part of nuclear chromosome
Aspect: cellular component
Evidence codes: IBA biological aspect of ancestor; IEA electronic annotation; ISS sequence or structural similarity

Genes annotated directly (4):
- POLE4 (DNA polymerase epsilon 4, accessory subunit): part of, ISS; IBA; IEA
- POLE (DNA polymerase epsilon, catalytic subunit): part of, IEA
- POLE2 (DNA polymerase epsilon 2, accessory subunit): part of, IEA; ISS; IBA
- POLE3 (DNA polymerase epsilon 3, accessory subunit): part of, ISS; IBA; IEA
